Gene list: PMC7393105-42003 2020 1124 MOESM6 ESM.xlsx-genes Down Adult MET humanSCZ-Gene Symbol MET
Species: Homo sapiens
Database: Enrichr library Rummagene kinases
Study: PMC7393105
Set type: gene sets mined from supplementary tables of open-access papers
Resource: https://rummagene.com/

Genes (143):
- ABCC12 (ATP binding cassette subfamily C member 12)
- ACAT2 (acetyl-CoA acetyltransferase 2)
- ADAMTS5 (ADAM metallopeptidase with thrombospondin type 1 motif 5)
- AK7 (adenylate kinase 7)
- AKAP6 (A-kinase anchoring protein 6)
- ANKRD37 (ankyrin repeat domain 37)
- ARC (activity regulated cytoskeleton associated protein)
- ARHGAP39 (Rho GTPase activating protein 39)
- ARHGEF26 (Rho guanine nucleotide exchange factor 26)
- ARHGEF3 (Rho guanine nucleotide exchange factor 3)
- ARL4D (ARF like GTPase 4D)
- ARMCX3 (armadillo repeat containing X-linked 3)
- ARPC5 (actin related protein 2/3 complex subunit 5)
- ARPP19 (cAMP regulated phosphoprotein 19)
- ARSK (arylsulfatase family member K)
- BAD (BCL2 associated agonist of cell death)
- BHLHE40 (basic helix-loop-helix family member e40)
- CACNB2 (calcium voltage-gated channel auxiliary subunit beta 2)
- CASTOR2 (cytosolic arginine sensor for mTORC1 subunit 2)
- CASTOR3P (CASTOR family member 3, pseudogene)
- CBLB (Cbl proto-oncogene B)
- CCDC117 (coiled-coil domain containing 117)
- CCDC6 (coiled-coil domain containing 6)
- CCNT1 (cyclin T1)
- CDC42SE2 (CDC42 small effector 2)
- CDC5L (cell division cycle 5 like)
- CDH8 (cadherin 8)
- CSRNP1 (cysteine and serine rich nuclear protein 1)
- CTH (cystathionine gamma-lyase)
- CTNNA2 (catenin alpha 2)
- DCUN1D4 (defective in cullin neddylation 1 domain containing 4)
- DMAC2L (distal membrane arm assembly component 2 like)
- DR1 (down-regulator of transcription 1)
- DTNA (dystrobrevin alpha)
- DUSP1 (dual specificity phosphatase 1)
- DVL3 (dishevelled segment polarity protein 3)
- EGR1 (early growth response 1)
- EGR2 (early growth response 2)
- ENKUR (enkurin, TRPC channel interacting protein)
- EXOC6 (exocyst complex component 6)
- FAM13C (family with sequence similarity 13 member C)
- FANCB (FA complementation group B)
- FOS (Fos proto-oncogene, AP-1 transcription factor subunit)
- FOSL2 (FOS like 2, AP-1 transcription factor subunit)
- FRMD4B (FERM domain containing 4B)
- FRMD6 (FERM domain containing 6)
- FRZB (frizzled related protein)
- GABRG1 (gamma-aminobutyric acid type A receptor subunit gamma1)
- GADD45B (growth arrest and DNA damage inducible beta)
- GCDH (glutaryl-CoA dehydrogenase)
- GJA1 (gap junction protein alpha 1)
- GPC5 (glypican 5)
- GPR4 (G protein-coupled receptor 4)
- GRPEL2 (GrpE like 2, mitochondrial)
- H2AZ2 (H2A.Z variant histone 2)
- HELZ (helicase with zinc finger)
- HSD11B1 (hydroxysteroid 11-beta dehydrogenase 1)
- HSF2 (heat shock transcription factor 2)
- IL17RD (interleukin 17 receptor D)
- IL18RAP (interleukin 18 receptor accessory protein)
- INTU (inturned planar cell polarity protein)
- IP6K2 (inositol hexakisphosphate kinase 2)
- IPPK (inositol-pentakisphosphate 2-kinase)
- JAZF1 (JAZF zinc finger 1)
- JMY (junction mediating and regulatory protein, p53 cofactor)
- KIF9 (kinesin family member 9)
- KLHL15 (kelch like family member 15)
- KPNA2 (karyopherin subunit alpha 2)
- KTI12 (KTI12 chromatin associated homolog)
- LACTB (lactamase beta)
- LRRC57 (leucine rich repeat containing 57)
- MAFG (MAF bZIP transcription factor G)
- MAP3K2 (mitogen-activated protein kinase kinase kinase 2)
- MAPK14 (mitogen-activated protein kinase 14)
- MC4R (melanocortin 4 receptor)
- MUSTN1 (musculoskeletal, embryonic nuclear protein 1)
- N4BP2L1 (NEDD4 binding protein 2 like 1)
- NAB1 (NGFI-A binding protein 1)
- NAB2 (NGFI-A binding protein 2)
- NARF (nuclear prelamin A recognition factor)
- NEUROD6 (neuronal differentiation 6)
- NFKBIA (NFKB inhibitor alpha)
- NHSL1 (NHS like 1)
- NMT1 (N-myristoyltransferase 1)
- NOB1 (NIN1 (RPN12) binding protein 1 homolog)
- NPAS4 (neuronal PAS domain protein 4)
- NPM2 (nucleophosmin/nucleoplasmin 2)
- NTF3 (neurotrophin 3)
- NUAK1 (NUAK family kinase 1)
- OTUD4 (OTU deubiquitinase 4)
- PCGF3 (polycomb group ring finger 3)
- PDGFB (platelet derived growth factor subunit B)
- PDK4 (pyruvate dehydrogenase kinase 4)
- PER1 (period circadian regulator 1)
- PGM1 (phosphoglucomutase 1)
- PHF8 (PHD finger protein 8)
- PHOSPHO2 (phosphatase, orphan 2)
- PLEKHA8 (pleckstrin homology domain containing A8)
- PLEKHA8P1 (pleckstrin homology domain containing A8 pseudogene 1)
- POPDC1 (popeye domain cAMP effector 1)
- PPP2R5C (protein phosphatase 2 regulatory subunit B'gamma)
- PRDM10 (PR/SET domain 10)
- PRSS23 (serine protease 23)
- PSME3IP1 (proteasome activator subunit 3 interacting protein 1)
- PSTPIP2 (proline-serine-threonine phosphatase interacting protein 2)
- RASL11A (RAS like family 11 member A)
- RBBP5 (RB binding protein 5, histone lysine methyltransferase complex subunit)
- RGS20 (regulator of G protein signaling 20)
- RIC8B (RIC8 guanine nucleotide exchange factor B)
- RPAP2 (RNA polymerase II associated protein 2)
- SCARF1 (scavenger receptor class F member 1)
- SCOC (short coiled-coil protein)
- SFN (stratifin)
- SHQ1 (SHQ1, H/ACA ribonucleoprotein assembly factor)
- SIRAL1 (SIR2 antiphage like 1)
- SLC16A10 (solute carrier family 16 member 10)
- SLC19A2 (solute carrier family 19 member 2)
- SLU7 (spliceosome associated SLU7)
- SMAD1 (SMAD family member 1)
- SOCS2 (suppressor of cytokine signaling 2)
- SRPK1 (SRSF protein kinase 1)
- TAC1 (tachykinin precursor 1)
- TENT4A (terminal nucleotidyltransferase 4A)
- TMC7 (transmembrane channel like 7)
- TMEM183A (transmembrane protein 183A)
- TMEM183BP (transmembrane protein 183B, pseudogene)
- TNIP1 (TNFAIP3 interacting protein 1)
- TRAF6 (TNF receptor associated factor 6)
- TRIB2 (tribbles pseudokinase 2)
- TRIM27 (tripartite motif containing 27)
- TSNAX (translin associated factor X)
- TSPYL2 (TSPY like 2)
- TSR2 (TSR2 ribosome maturation factor)
- UBE2G1 (ubiquitin conjugating enzyme E2 G1)
- UCK2 (uridine-cytidine kinase 2)
- USP39 (ubiquitin specific peptidase 39)
- USP53 (ubiquitin specific peptidase 53)
- VMA21 (vacuolar ATPase assembly factor VMA21)
- VWA3A (von Willebrand factor A domain containing 3A)
- WDR77 (WD repeat domain 77)
- WEE1 (WEE1 G2 checkpoint kinase)
- YPEL5 (yippee like 5)
- ZSCAN29 (zinc finger and SCAN domain containing 29)
